Organism: Xenopus tropicalis
Source: Gene Ontology annotations
Aspect: biological process
Evidence codes: IBA biological aspect of ancestor; IEA electronic annotation

Genes annotated directly (1):
- uspl1 (ubiquitin specific peptidase like 1): acts upstream of or within, IEA | involved in, IBA

GO term: Cajal body organization
A process that is carried out at the cellular level which results in the assembly, arrangement of constituent parts, or disassembly of Cajal bodies, nuclear bodies that appear ultrastructurally as a tangle of coiled, electron-dense threads roughly 0.5 micrometers in diameter and are enriched in ribonucleoproteins, and certain general RNA polymerase II transcription factors.
Identifier: GO:0030576
Synonyms: Cajal body organisation
Parent terms: is a nuclear body organization
